Structure: adult olfactory receptor neuron Or35a
Species: Drosophila melanogaster
Database: Alliance of Genome Resources curated wild-type expression
Description: Olfactory receptor neuron (ORN) that expresses the Odorant receptor (Or) 35a (Benton et al., 2025). Its dendrite transduces signals from an antennal coeloconic ac3 sensillum (of either type) (Benton et al., 2009; Prieto-Godino et al., 2017). Its axon innervates antennal lobe glomerulus VC3, bilaterally, fasciculating with the antennal lobe commissure (Couto et al., 2005; Schlegel et al., 2021). It detects alcohols produced by yeast and is required for the enhancement of the proboscis extension reflex in response to yeast odors in combination with low-viscosity food (Oh et al., 2021). It develops from an Nba precursor (Benton et al., 2025). There are approximately 15-20 of these cells on each side (Benton et al., 2025).
Identifier: FBbt:00067039
Synonyms: adult ORN (Or35a); adult ORN ac3B; adult ORN Or35a; ORN_VC3
Parent terms: is a antennal olfactory receptor neuron of coeloconic sensillum; is a bilateral antennal lobe receptor neuron

Genes expressed here (1):
- Or35a (Odorant receptor 35a): (adult stage, in situ reporter) PMID:16139208; (adult stage, in situ reporter) PMID:16139209; 1 more
